Organism: Homo sapiens
Source: Harmonizome

## postsynaptic density protein 95 clustering
The clustering process in which postsynaptic density protein 95 (PSD-95) molecules are localized to distinct domains in the cell membrane. PSD-95 is mostly located in the post synaptic density of neurons, and is involved in anchoring synaptic proteins. (Gene Ontology, GO_0097119)
Genes: LRRC4, NLGN1, NLGN2, NRXN1, NRXN2, RELN

## lipid tube assembly
The aggregation, arrangement and bonding together of a set of macromolecules to form a macromolecular complex that contains a tube of lipid surrounded by a protein coat involved in membrane shaping of vesicle membranes as the fuse or undergo fission. (Gene Ontology, GO_0060988)
Genes: BIN1, SNX9

## cysteinyl-trna aminoacylation
The process of coupling cysteine to cysteinyl-tRNA, catalyzed by cysteinyl-tRNA synthetase. In tRNA aminoacylation, the amino acid is first activated by linkage to AMP and then transferred to either the 2'- or the 3'-hydroxyl group of the 3'-adenosine residue of the tRNA. (Gene Ontology, GO_0006423)
Genes: CARS1, CARS2

## cytoplasm-associated proteasomal ubiquitin-dependent protein catabolic process
The chemical reactions and pathways resulting in the breakdown of misfolded proteins in the cytoplasm, which are targeted to cytoplasmic proteasomes for degradation. (Gene Ontology, GO_0071629)
Genes: RNF126

## detection of muscle stretch
The series of events by which a muscle stretch stimulus is received by a cell and converted into a molecular signal. (Gene Ontology, GO_0035995)
Genes: CSRP3, TCAP, TTN

## aldehyde biosynthetic process
The chemical reactions and pathways resulting in the formation of aldehydes, any organic compound with the formula R-CH=O. (Gene Ontology, GO_0046184)
Genes: GPI, KDM3A, PDXK, PNPO, TKT

## vacuole inheritance
The distribution of vacuoles into daughter cells after mitosis or meiosis, mediated by interactions between vacuoles and the cytoskeleton. (Gene Ontology, GO_0000011)
Genes: RBSN

## regulation of embryonic cell shape
Any process that modulates the surface configuration of an embryonic cell. (Gene Ontology, GO_0016476)
Genes: SEPTIN7, WDPCP

## pressure natriuresis
The process in which the volume of blood increases renal pressure and thereby results in both an increase in urine volume (diuresis) and an increase in the amount of sodium excreted in the urine (natriuresis). (Gene Ontology, GO_0003095)
Genes: CYP4A11, CYP4F12, CYP4F2

## cellular response to x-ray
Any process that results in a change in state or activity of a cell (in terms of movement, secretion, enzyme production, gene expression, etc.) as a result of X-ray radiation. An X-ray is a form of electromagnetic radiation with a wavelength in the range of 10 nanometers to 100 picometers (corresponding to frequencies in the range 30 PHz to 3 EHz). (Gene Ontology, GO_0071481)
Genes: NIPBL, SFRP1, SFRP2, XRCC5, XRCC6

## putrescine biosynthetic process from ornithine
The chemical reactions and pathways resulting in the formation of putrescine, 1,4-diaminobutane by decarboxylation of ornithine. (Gene Ontology, GO_0033387)
Genes: ODC1

## putrescine transport
The directed movement of putrescine into, out of or within a cell, or between cells, by means of some agent such as a transporter or pore. Putrescine is 1,4-diaminobutane, the polyamine formed by decarboxylation of ornithine and the metabolic precursor of spermidine and spermine. (Gene Ontology, GO_0015847)
Genes: AZIN2, OAZ3

## interleukin-4 production
The appearance of interleukin-4 due to biosynthesis or secretion following a cellular stimulus, resulting in an increase in its intracellular or extracellular levels. (Gene Ontology, GO_0032633)
Genes: ITK, TXK

## regulation of endodeoxyribonuclease activity
Any process that modulates the frequency, rate or extent of endodeoxyribonuclease activity, the hydrolysis of ester linkages within deoxyribonucleic acid by creating internal breaks. (Gene Ontology, GO_0032071)
Genes: GZMA, NPM1, SIRT1

## positive regulation of gamma-aminobutyric acid secretion
Any process that activates or increases the frequency, rate or extent of the regulated release of gamma-aminobutyric acid. (Gene Ontology, GO_0014054)
Genes: GRIK1, HTR6, P2RX7, SLC6A1, TRH

## lipid localization
Any process in which a lipid is transported to, or maintained in, a specific location. (Gene Ontology, GO_0010876)
Genes: STOML2

## free ubiquitin chain polymerization
The process of creating free ubiquitin chains, compounds composed of a large number of ubiquitin monomers. These chains are not conjugated to a protein. (Gene Ontology, GO_0010994)
Genes: UBE2C, UBE2S

## glutathione catabolic process
The chemical reactions and pathways resulting in the breakdown of glutathione, the tripeptide glutamylcysteinylglycine, which acts as a coenzyme for some enzymes and as an antioxidant in the protection of sulfhydryl groups in enzymes and other proteins. (Gene Ontology, GO_0006751)
Genes: GGT1

## glycine betaine biosynthetic process from choline
The chemical reactions and pathways resulting in the formation of betaine (N-trimethylglycine) from the oxidation of choline. (Gene Ontology, GO_0019285)
Genes: ALDH7A1, CHDH

## regulation of central tolerance induction
Any process that modulates the frequency, rate, or extent of central tolerance induction. (Gene Ontology, GO_0002646)
Genes: FOXJ1

## ventral midline determination
The regionalization process in which the area where the ventral midline will form is specified. (Gene Ontology, GO_0007371)
Genes: SMO

## epinephrine transport
The directed movement of epinephrine into, out of or within a cell, or between cells, by means of some agent such as a transporter or pore. (Gene Ontology, GO_0048241)
Genes: LY6E, SLC22A1

## calcitriol biosynthetic process from calciol
Conversion of vitamin D3 from its largely inactive form (calciol, also called cholecalciferol) into a hormonally active form (calcitriol). Conversion requires 25-hydroxylation of calciol in the liver to form calcidiol, and subsequent 1,alpha-hydroxylation of calcidiol in the kidney to form calcitriol. (Gene Ontology, GO_0036378)
Genes: CYP27A1, CYP27B1, CYP2R1, CYP3A4

## macrophage apoptotic process
Any apoptotic process in a macrophage, a mononuclear phagocyte present in a variety of tissues. (Gene Ontology, GO_0071888)
Genes: CTSL, IRF3

## regulation of grooming behavior
Any process that modulates the frequency, rate or extent of grooming behavior. (Gene Ontology, GO_2000821)
Genes: CNTNAP4, DLG4, MC4R, NRXN1

## regulation of extracellular matrix constituent secretion
Any process that modulates the rate, frequency, or extent of the controlled release of molecules that form the extracellular matrix, including carbohydrates and glycoproteins by a cell or a group of cells. (Gene Ontology, GO_0003330)
Genes: AGT, CPB2, RGCC

## striated muscle myosin thick filament assembly
The aggregation, arrangement and bonding together of proteins to form the myosin-based thick filaments of myofibrils in striated muscle. (Gene Ontology, GO_0071688)
Genes: MYH11, TCAP, TTN

## gdp catabolic process
The chemical reactions and pathways resulting in the breakdown of GDP, guanosine 5'-diphosphate. (Gene Ontology, GO_0046712)
Genes: NUDT18

## negative regulation of interleukin-2 secretion
Any process that stops, prevents or reduces the frequency, rate or extent of interleukin-2 secretion. (Gene Ontology, GO_1900041)
Genes: CD34, TRIM27

## bradykinin catabolic process
The chemical reactions and pathways resulting in the breakdown of the peptide bradykinin. (Gene Ontology, GO_0010815)
Genes: CPN1, CTSH, ECE1, IDE, XPNPEP1


Collection: GO Biological Process Annotations 2015
